# X-linked deafness 1

Organism: Homo sapiens
Source: Rat Genome Database disease ontology annotations
Evidence codes: EXP inferred from experiment; IAGP association of genotype and phenotype; ISS sequence or structural similarity

An X-linked nonsyndromic deafness characterized by congenital profound sensorineural hearing loss in males and mild to moderate high-frequency hearing loss in heterozygous females that has material basis in mutation in the PRPS1 gene on chromosome Xq22.3.

Genes annotated directly (1):
- PRPS1 (phosphoribosyl pyrophosphate synthetase 1): EXP from CTD; IAGP from OMIM; IAGP from ClinVar PMID:20021999; 5 more

Identifier: DOID:0111739
Synonyms: DFN2; DFNX1; hearing loss, X-linked 1; X-linked deafness 2, sensorineural congenital
Parent terms: is a X-linked nonsyndromic deafness
